GO term: CD4-positive, alpha-beta T cell costimulation
Species: Bos taurus
Database: Gene Ontology annotations
Description: The process of providing, via surface-bound receptor-ligand pairs, a second, antigen-independent, signal in addition to that provided by the T cell receptor to augment CD4-positive, alpha-beta T cell activation.
Identifier: GO:0035783
Synonyms: CD4-positive, alpha beta T cell costimulation
Parent terms: is a T cell costimulation; is a positive regulation of CD4-positive, alpha-beta T cell activation
Aspect: biological process
Evidence codes: ISS sequence or structural similarity

Genes annotated directly (1):
- CD81 (CD81 molecule): involved in, ISS
